Organism: Homo sapiens
Source: miEAA, NPInter mature

microRNAs (5):
hsa-miR-326, hsa-miR-330-3p, hsa-miR-378a-5p, hsa-miR-495-3p, hsa-miR-5688

microRNA set: SART3
